Organism: Bos taurus
Source: Gene Ontology annotations
Aspect: biological process
Evidence codes: IEA electronic annotation

Genes annotated directly (1):
- FGF10 (fibroblast growth factor 10): involved in, IEA

GO term: lacrimal gland development
The process whose specific outcome is the progression of the lacrimal gland over time, from its formation to the mature structure. The lacrimal gland produces secretions that lubricate and protect the cornea of the eye.
Identifier: GO:0032808
Parent terms: is a gland development; part of exocrine system development
